microRNA set: mesodermal-endodermal cell signaling (GO:0003131)
Species: Rattus norvegicus
Database: miEAA, GO Annotations indirect mature

microRNAs (1):
- rno-let-7d-3p
